Organism: Homo sapiens
Source: miEAA, GO Annotations indirect mature

microRNAs (178):
hsa-miR-3137 hsa-miR-6802-5p hsa-miR-5193 hsa-miR-374c-5p hsa-miR-582-5p hsa-miR-4446-5p hsa-miR-6791-3p hsa-miR-30c-2-3p hsa-miR-2110 hsa-miR-6734-3p hsa-miR-6857-5p hsa-miR-6867-3p hsa-miR-365a-3p hsa-miR-148b-3p hsa-miR-6865-5p hsa-miR-6756-3p hsa-miR-6749-3p hsa-miR-6509-3p hsa-miR-5692b hsa-miR-3155b hsa-miR-4720-3p hsa-miR-3175 hsa-miR-374a-5p hsa-miR-4763-3p hsa-miR-500a-5p
hsa-miR-4736 hsa-miR-16-1-3p hsa-miR-300 hsa-miR-4287 hsa-miR-3934-5p hsa-miR-105-5p hsa-miR-6849-3p hsa-miR-5701 hsa-miR-6769b-3p hsa-miR-4289 hsa-miR-651-3p hsa-miR-1282 hsa-miR-5006-3p hsa-miR-6762-3p hsa-miR-181a-2-3p hsa-miR-4516 hsa-miR-381-3p hsa-miR-3152-5p hsa-miR-182-3p hsa-miR-3622b-5p hsa-miR-7106-3p hsa-miR-6880-5p hsa-miR-652-3p hsa-miR-623 hsa-miR-129-5p
hsa-miR-624-3p hsa-miR-655-3p hsa-miR-4661-3p hsa-miR-4469 hsa-miR-3612 hsa-miR-204-5p hsa-miR-34a-5p hsa-miR-142-5p hsa-miR-6795-3p hsa-miR-3163 hsa-miR-4685-3p hsa-miR-5692c hsa-miR-369-3p hsa-miR-101-5p hsa-miR-374a-3p hsa-miR-106b-5p hsa-miR-3127-3p hsa-miR-4258 hsa-miR-33a-3p hsa-miR-3150a-3p hsa-miR-4464 hsa-miR-6810-5p hsa-miR-1343-5p hsa-miR-8055 hsa-miR-365b-3p
hsa-miR-4668-3p hsa-miR-3912-5p hsa-miR-3686 hsa-miR-6847-5p hsa-miR-6124 hsa-miR-4531 hsa-miR-101-3p hsa-miR-122-5p hsa-miR-2115-3p hsa-miR-4260 hsa-miR-484 hsa-miR-542-3p hsa-miR-939-5p hsa-miR-26b-5p hsa-miR-1207-5p hsa-miR-5087 hsa-miR-6504-3p hsa-miR-4711-3p hsa-miR-450a-2-3p hsa-miR-3713 hsa-miR-4748 hsa-miR-211-5p hsa-miR-7853-5p hsa-miR-6812-3p hsa-miR-425-3p
hsa-miR-4755-5p hsa-miR-4640-3p hsa-miR-99a-5p hsa-miR-570-3p hsa-miR-513b-3p hsa-miR-224-5p hsa-miR-6740-3p hsa-miR-4723-3p hsa-miR-6845-3p hsa-miR-136-5p hsa-miR-372-5p hsa-miR-9-5p hsa-miR-583 hsa-miR-3155a hsa-miR-6769a-3p hsa-miR-192-5p hsa-miR-6815-5p hsa-miR-650 hsa-miR-1276 hsa-miR-99b-5p hsa-miR-3616-3p hsa-miR-30c-5p hsa-miR-3194-5p hsa-miR-6829-5p hsa-miR-6826-3p
hsa-miR-3665 hsa-miR-320a-3p hsa-miR-660-3p hsa-miR-568 hsa-miR-2355-3p hsa-miR-374b-5p hsa-miR-6887-3p hsa-miR-483-3p hsa-miR-4311 hsa-miR-586 hsa-miR-4446-3p hsa-miR-205-5p hsa-miR-6513-3p hsa-miR-7113-3p hsa-miR-215-5p hsa-miR-335-5p hsa-miR-4646-3p hsa-miR-7150 hsa-miR-3183 hsa-miR-361-5p hsa-miR-15b-5p hsa-miR-6859-3p hsa-miR-146a-5p hsa-miR-183-3p hsa-miR-501-5p
hsa-miR-6829-3p hsa-miR-885-5p hsa-miR-8063 hsa-miR-4687-5p hsa-miR-144-3p hsa-miR-574-3p hsa-miR-1178-5p hsa-miR-6892-3p hsa-miR-4774-3p hsa-miR-7977 hsa-miR-576-5p hsa-miR-5587-5p hsa-miR-3662 hsa-miR-155-5p hsa-miR-892a hsa-miR-5700 hsa-miR-5572 hsa-miR-5703 hsa-miR-194-5p hsa-miR-20b-3p hsa-miR-4434 hsa-miR-6832-3p hsa-miR-6825-5p hsa-miR-142-3p hsa-miR-6763-5p
hsa-miR-193b-3p hsa-miR-5007-5p hsa-miR-124-3p

microRNA set: NADPH oxidase complex (GO:0043020)
